# normal actomyosin contractile ring maturation

Organism: Schizosaccharomyces pombe
Source: PomBase single-locus phenotype annotations

A cellular process phenotype observed in the vegetative growth phase of the life cycle in which actin contractile ring maturation is normal (i.e. indistinguishable from wild type).

Genes whose perturbation gives this phenotype (3):
- imp2 (F-BAR domain protein Imp2): imp2-17A (amino_acid_mutation, Not assayed or wild type, microscopy) PMID:34402513; imp2-11E (amino_acid_mutation, Not assayed or wild type, microscopy) PMID:34402513; imp2-17E (amino_acid_mutation, Knockdown, microscopy) PMID:34402513; 1 more
- mto1 (gamma tubulin complex linker Mto1): mto1-427 (amino_acid_mutation, Not assayed or wild type, microscopy) PMID:36980258
- pxl1 (paxillin-like protein Pxl1): pxl1-9D-(Cdk1-phosphomimetic) (amino_acid_insertion_and_mutation, Not assayed or wild type, microscopy) PMID:34133210; pxl1-P18A+AxxA6 (amino_acid_mutation, Not assayed or wild type, microscopy) PMID:35108037; pxl1-P18A (amino_acid_mutation, Not assayed or wild type, microscopy) PMID:35108037; 1 more

Identifier: FYPO:0007828
Synonyms: normal actomyosin contractile ring maintenance; normal actomyosin contractile ring maturation during vegetative growth; normal contractile ring maturation; normal mitotic actomyosin contractile ring maintenance
Parent terms: is a normal actomyosin contractile ring organization
